Organism: Mus musculus
Source: Gene Ontology annotations
Aspect: biological process
Evidence codes: ISO sequence orthology

Genes annotated directly (1):
- Tlr4 (toll-like receptor 4): involved in, ISO

Further genes annotated to more specific terms (210):
Oas1a, Pepd, Kcnj8, Fcnb, Zdhhc9, Unc93b1, Tifa, Oas1e, Rnf144a, Tnip3, Rnf135, Zdhhc18, Cd300lf, Inava, Brcc3dc, Mavs, Otulin, Tlr5, Zdhhc1, Dpp9, Elp6, Igtp, Naglu, Tlr12, Nlrp3,
Tnf, Tlr7, Lyn, Lyplal1, Lsm14a, Irf3, Cpt1a, Trim3, Cd14, Ufl1, Rps6ka3, Mapkapk3, Tarbp2, Oas1d, Klri1, Nmi, Bcl10, Lbp, Masp2, Masp1, Casp1, Armh3, Brcc3, Myd88, Steep1,
Tril, Dpp8, Tlr1, Irak4, Gkn2, Tirap, Trim56, Rictor, Epg5, Map3k20, Rab11fip2, Nagk, Alpk1, Tlr8, Xpnpep1, Hspd1, Ddx39a, Nek7, Csnk1a1, Ddx41, Oas3, Mapkapk2, Oas1c, Prkdc, Nod2,
Ccdc92, Chuk, Frk, Ffar2, Traf3ip3, Plcg2, Rnf7, Irgm1, Aim2, Lrrfip2, Irgm2, Irf1, Ppp6c, Map2k3, Nfkbia, Ptpn6, Ticam2, Oas1f, Tifab, Tlr13, Klrk1, Nod1, Lats1, Map2k6, Mapk8,
Traf6, Cul5, Cav1, Klrd1, Dhx58, Tlr11, Clec4n, Tbk1, Ticam1, Rela, Spsb3, Clec4e, Src, Tax1bp1, Tlr2, Banf1, Rnf185, Traf3, Phb2, Trim31, Tlr3, Cd86, Lacc1, Trim25, Clec7a,
Tnip2, Ddx56, Trim32, Rnf170, Gm12610, Tab1, Mapk11, Scimp, Btk, Trim65, Cgas, Nlrp1b, Pycard, Nlrp1a, Oas1h, Zdhhc5, Marchf5, Mbl2, Gsdmd, Tlr9, Aurkb, Irf2, Prkce, Klri2, Ywhae,
Ap3b1, Letmd1, Sting1, Mefv, Rnf115, Trex1, Ranbp2, Irak2, Zdhhc4, Tlr6, Sqstm1, Pik3ap1, Tmem126a, Rab13, Klre1, Phb1, Gdi1, Xiap, Ecsit, Abhd17a, Lrrc19, Reg3g, Fosl1, Ifih1, Kat5,
C1qtnf4, Irf7, Clpb, Akt1, Aars2, Washc4, Gusb, Fcna, Itch, Nlrp6, Znrf4, S100a14, Sec14l1, Ly96, Ripk2, Tnip1, Nr1h4, Irak1, Mapk14, Syk, Ddx3x, Map3k7, Becn1, Ipo5, Pcbp2,
Znrf1, Irf5, Rnf34, Rigi, Cmtm7, Nfkbiz, Rftn1, Cd274, Tyrobp, Havcr2

GO term: innate immune response-activating signaling pathway
The series of molecular signals generated by a ligand binding to its receptor that lead to the activation or perpetuation of an innate immune response.
Identifier: GO:0002758
Parent terms: is a activation of innate immune response; is a immune response-activating signaling pathway
Child terms with annotated genes: innate immune response activating cell surface receptor signaling pathway (72); pattern recognition receptor signaling pathway (204)
